Organism: Homo sapiens
Source: Harmonizome dataset HPO Gene-Disease Associations
Set type: phenotype
Association: gene-phenotype associations by mapping disease genes to disease phenotypes
Measurement: association by data aggregation

Genes (9):
- FREM1 (FRAS1 related extracellular matrix 1)
- IL10RB (interleukin 10 receptor subunit beta)
- KIF7 (kinesin family member 7)
- MKKS (MKKS centrosomal shuttling protein)
- MNX1 (motor neuron and pancreas homeobox 1)
- RECQL4 (RecQ like helicase 4)
- SALL1 (spalt like transcription factor 1)
- SALL4 (spalt like transcription factor 4)
- UBR1 (ubiquitin protein ligase E3 component n-recognin 1)

Set: rectal fistula
The presence of a fistula affecting the rectum. (Human Phenotype Ontology, HP_0100590)
Link: http://compbio.charite.de/hpoweb/showterm?id=HP:0100590
